Compound: Ethene
Species: Homo sapiens
Database: DSigDB
Evidence: text mining of abstracts

Genes named with it (136):
- ABCA1 (ATP binding cassette subfamily A member 1): PMID 24930014, 24637173, 23400703, 20659280, 20946856, 20130100
- ACACA (acetyl-CoA carboxylase alpha): PMID 23136513, 23673332, 24618117, 20953097, 22046748, 24443955
- ACKR5 (atypical chemokine receptor 5): PMID 22507635, 22507635, 22171939, 22171939, 24261546, 23715591
- ACO1 (aconitase 1): PMID 20040065, 21911595, 23420309, 22409726, 22884412, 23076530
- ACSL1 (acyl-CoA synthetase long chain family member 1): PMID 20040065, 24743269, 23031077, 22761583, 21742672, 21535259
- ACSM3 (acyl-CoA synthetase medium chain family member 3): PMID 22070734, 23031831, 24712497, 20677757, 21888351
- AGT (angiotensinogen): PMID 20423069, 21890522, 21185932, 21511827, 23670301, 22460554
- AKR1B1 (aldo-keto reductase family 1 member B): PMID 22391010, 21615413, 20948297, 20113439, 23091363, 23095993
- ALB (albumin): PMID 21505818, 23442287, 20307960, 22066742, 22066742, 20845495
- AMY2A (amylase alpha 2A): PMID 20447269, 22084022, 23728333, 22563431, 22624662, 20636323
- ATP1B1 (ATPase Na+/K+ transporting subunit beta 1): PMID 20876528, 23528953, 22668512, 22848670, 23140181, 22562713
- ATP8A2 (ATPase phospholipid transporting 8A2): PMID 22405904, 21461971, 22020279, 22057934, 23008466, 24970029
- AURKB (aurora kinase B): PMID 21206040, 23132950, 20390430, 22512379, 22419220, 21742672
- BBS9 (Bardet-Biedl syndrome 9): PMID 24015832, 20127918, 22226560, 23415137, 23212133, 24019569
- BCL2 (BCL2 apoptosis regulator): PMID 22802690, 22974689, 24095958, 23540284, 22431579
- BTF3P11 (basic transcription factor 3 pseudogene 11): PMID 21843355, 22560858, 20877694, 21696618, 22827452, 21050480
- CAD (carbamoyl-phosphate synthetase 2, aspartate transcarbamylase, and dihydroorotase): PMID 22206827, 20655819, 20819210, 20942970, 23770300, 23835569
- CARD16 (caspase recruitment domain family member 16): PMID 20639169, 24348273, 21301219, 22890836, 23436173
- CASP3 (caspase 3): PMID 21721350, 24874708, 23876532, 21130866, 23940444, 21384494
- CBLL2 (Cbl proto-oncogene like 2): PMID 24998294, 23512855, 22628544, 21203445, 20348432
- CBS (cystathionine beta-synthase): PMID 22102329, 24676497, 23970499, 24387369, 24093491
- CDT1 (chromatin licensing and DNA replication factor 1): PMID 24956463, 24956463, 22911780, 22911780, 24332093, 23540284
- CEBPZ (CCAAT enhancer binding protein zeta): PMID 22716647, 20636906, 20037472, 22722992, 24132406
- CFB (complement factor B): PMID 25051255, 24984574, 23255157, 24694918, 23574304, 24972179
- CFD (complement factor D): PMID 21575793, 20300900, 23365025, 22143313, 24145068, 22595399
- CNR1 (cannabinoid receptor 1): PMID 24350702, 24645853, 23845825, 20235547, 20235547, 24903607
- COX8C (cytochrome c oxidase subunit 8C): PMID 23759099, 23268714, 21915517, 23705659, 22785018
- CROT (carnitine O-octanoyltransferase): PMID 20922546, 23377019, 23124432, 21928292, 20853012, 20795497
- CSF2RA (colony stimulating factor 2 receptor subunit alpha): PMID 23728333, 20585504, 21198361, 21674754, 22694163, 23064320
- CSN2 (casein beta): PMID 24703671, 24703671, 23572688, 24342687, 20630211, 20630211
- CTSH (cathepsin H): PMID 24178586, 24135870, 22535239, 21749505, 24244837, 22732243
- CXCR1 (C-X-C motif chemokine receptor 1): PMID 21595224, 22588171, 21241087, 24571517, 20049692, 20165794
- CYBB (cytochrome b-245 beta chain): PMID 21047952, 24633549, 24376743, 23467324, 24304512
- CYCS (cytochrome c, somatic): PMID 21384494, 19828843, 24903607, 20630615, 21550109, 22960305
- CYGB (cytoglobin): PMID 24350702, 21398256, 21717565, 20008451, 23761275, 20348432
- CYLD (CYLD lysine 63 deubiquitinase): PMID 23193406, 22863890, 24715705, 24245177, 21733407, 21359304
- CYREN (cell cycle regulator of NHEJ): PMID 22628588, 21786055, 24396234, 24564285, 20527901, 23395026
- DDT (D-dopachrome tautomerase): PMID 23044032, 23067541, 22688684, 23981981, 22514210, 23062073
- DDX53 (DEAD-box helicase 53): PMID 24008035, 23564200, 21273262, 22257793, 23540284
- DECR1 (2,4-dienoyl-CoA reductase 1): PMID 20598721, 21212297, 22388490, 20592040, 19895397, 21806496
- DEFA4 (defensin alpha 4): PMID 20561213, 24653728, 22292674, 22371506, 23524660, 20504319
- DHCR24 (24-dehydrocholesterol reductase): PMID 21667274, 24731873, 20100182, 22115095, 23480482
- DNAI1 (dynein axonemal intermediate chain 1): PMID 19876713, 19947911, 22624662, 24178586, 23799112
- DNER (delta/notch like EGF repeat containing): PMID 23520862, 20352830, 24310906, 21959303, 23415991, 21800608
- DSC2 (desmocollin 2): PMID 23612870, 23248967, 21326142, 24699982, 22504402, 24446929
- DYNLL1 (dynein light chain LC8-type 1): PMID 20663170, 20110326, 21244535, 23577016, 25018760, 22992959
- EDF1 (endothelial differentiation related factor 1): PMID 22353867, 22353867, 21689171, 19783066, 19783066
- EDN1 (endothelin 1): PMID 20363848, 20363848, 22815806, 22815806, 21532183, 21532183
- EFEMP2 (EGF-like fibulin extracellular matrix protein 2): PMID 21734131, 22510310, 22182875, 21185027, 24107105
- EIF4A1 (eukaryotic translation initiation factor 4A1): PMID 23474695, 23474695, 24827861, 24827861, 24827861, 24041411
- ENO1 (enolase 1): PMID 22182875, 22796354, 20557064, 20557064, 20557064, 20557064
- ETF1 (eukaryotic translation termination factor 1): PMID 23527011, 23498866, 21368577, 21050446, 23815789, 21897127
- EVA1C (eva-1 homolog C): PMID 24444945, 24585999, 23680496, 21945675, 23690259, 21316061
- F3 (coagulation factor III, tissue factor): PMID 24950897, 23841059, 22679364, 23527957, 24256214, 20971503
- F9 (coagulation factor IX): PMID 22395477, 21951067, 22098337, 22641607, 21182236, 23624218
- FABP4 (fatty acid binding protein 4): PMID 20411284, 21340699, 22209951, 20107022, 24993183, 23166504
- FEZF1 (FEZ family zinc finger 1): PMID 22539355, 20218571, 22989740, 20568261, 20532337, 24369042
- FGF13 (fibroblast growth factor 13): PMID 22976649, 20215807, 21763368, 21763368, 21378579, 24300213
- FLT3LG (fms related receptor tyrosine kinase 3 ligand): PMID 21426995, 21044827, 20810086, 21853167, 23151214
- FN1 (fibronectin 1): PMID 23404262, 21121876, 23239824, 24011026, 20181561
- FOLR1P1 (folate receptor 1 pseudogene 1): PMID 19818985, 24374375, 24053159, 24724903, 24233554
- GPSM3 (G protein signaling modulator 3): PMID 23774611, 23102697, 21222479, 20601981, 21737937, 21870853
- GPX1 (glutathione peroxidase 1): PMID 20668258, 22995218, 22451722, 22562548, 21660462, 23426106
- HBB (hemoglobin subunit beta): PMID 22717035, 22503493, 24068676, 21654075, 21725501, 20564467
- HMOX1 (heme oxygenase 1): PMID 20674075, 22728708, 22728708, 22532008, 22532008
- HPD (4-hydroxyphenylpyruvate dioxygenase): PMID 21103876, 21237531, 22041056, 24860187, 20381366, 21309981
- HSD17B6 (hydroxysteroid 17-beta dehydrogenase 6): PMID 20404499, 24929517, 24698791, 20828383, 23586401, 22661072
- IGLL2P (immunoglobulin lambda like polypeptide 2, pseudogene): PMID 20338042, 23531058, 22735201, 22497136, 21968351, 21124065
- IGLL3P (immunoglobulin lambda like polypeptide 3, pseudogene): PMID 20049605, 20058281, 23144637, 23737127, 23604743, 23780545
- IL10 (interleukin 10): PMID 23804269, 24244028, 24874708, 20534192, 21821796, 21443890
- IL5 (interleukin 5): PMID 21105922, 23577016, 23396597, 24271004, 21771812, 19858117
- IL6 (interleukin 6): PMID 24941405, 21655773, 24161707, 22573214, 20490435, 20490435
- INS (insulin): PMID 20180572, 21610677, 23541111, 21346176, 21346176, 21033698
- IRF6 (interferon regulatory factor 6): PMID 20407753, 20660240, 24874708, 20501675, 24509159
- ISYNA1 (inositol-3-phosphate synthase 1): PMID 22765302, 23171868, 24290740, 23070238, 22374168, 24304512
- JUP (junction plakoglobin): PMID 20859639, 20007685, 21234598, 23971515, 24264042
- KLK15 (kallikrein related peptidase 15): PMID 20457803, 21489969, 25018760, 23625016, 23446913, 21339121
- KLK8 (kallikrein related peptidase 8): PMID 20664854, 24554126, 23394516, 24095713, 20023994
- KRIT1 (KRIT1 ankyrin repeat containing): PMID 22330838, 20819210, 24382118, 20942970, 25036661, 20859639
- KRT6B (keratin 6B): PMID 21082715, 23906473, 20156633, 23067541, 21042605, 24689832
- LCT (lactase): PMID 21689690, 19954840, 22230737, 22641422, 20355099, 22915746
- LDHA (lactate dehydrogenase A): PMID 24364744, 20429563, 22974689, 24286441, 22972023, 23688458
- LYZ (lysozyme): PMID 22807149, 24892979, 23815412, 21846132, 22882159, 21736294
- MAOB (monoamine oxidase B): PMID 23258432, 24781869, 23460131, 21909568, 24984105, 20461263
- MMP2 (matrix metallopeptidase 2): PMID 21128719, 20656340, 24342687, 23171520, 24343118, 19482300
- MMP9 (matrix metallopeptidase 9): PMID 20656340, 24342687, 24342687, 23171520, 22460554
- MPO (myeloperoxidase): PMID 23915352, 21398256, 21212297, 21725501, 22277247, 24015892
- MYB (MYB proto-oncogene, transcription factor): PMID 22443311, 20113436, 24431192, 23936429, 20233336, 23010196
- NLRP1 (NLR family pyrin domain containing 1): PMID 22213814, 22391737, 21459832, 24036432, 24043850, 24548087
- NPHS1 (NPHS1 adhesion molecule, nephrin): PMID 24019659, 24163516, 20211894, 21266007, 23758054, 20122664
- OPTN (optineurin): PMID 23989156, 21206040, 23436622, 21443937, 22155294, 20945966
- PAH (phenylalanine hydroxylase): PMID 20392086, 22829352, 21531490, 24176314, 23488618, 24918966
- PCNA (proliferating cell nuclear antigen): PMID 24709147, 20186670, 23616605, 20722463, 21590290
- PDC (phosducin): PMID 20113439, 23095993, 23645034, 24805136, 22269821, 24253196
- PES1 (pescadillo ribosomal biogenesis factor 1): PMID 20649311, 23807370, 23963205, 20854883, 21848278
- PGP (phosphoglycolate phosphatase): PMID 23763522, 23634941, 21668865, 23140181, 23553337
- PHETA1 (PH domain containing endocytic trafficking adaptor 1): PMID 21847018, 21736294, 20349227, 23152148, 20189890, 21279642
- PLA2G15 (phospholipase A2 group XV): PMID 20512778, 20657187, 24738778, 22761583, 23221778, 24401128
- PLCB4 (phospholipase C beta 4): PMID 21713283, 23119138, 22902695, 22936567, 24485009, 21206040
- PLXNA3 (plexin A3): PMID 20460067, 21813351, 22644564, 23824385, 24835580, 20598549
- PMP2 (peripheral myelin protein 2): PMID 21710982, 24588154, 20649311, 23258256, 20701398, 22890749
- PR@: PMID 21489095, 20505369, 21787502, 20636323, 22188265, 21279642
- PRDX2 (peroxiredoxin 2): PMID 20036583, 23534834, 23625358, 23604388, 22865263, 22857656
- PRSS3 (serine protease 3): PMID 23448092, 21458013, 22694163, 22313362, 21770448, 25069325
- RAP1B (RAP1B, member of RAS oncogene family): PMID 22280796, 22020282, 20357136, 22530619, 22406475, 23510309
- REEP5 (receptor accessory protein 5): PMID 24105489, 21489969, 21806496, 21814799, 20807373, 24395201
- REXO1L1P (REXO1 like 1, pseudogene): PMID 20668258, 23683932, 21600397, 21670222, 24157212
- RIT2 (Ras like without CAAX 2): PMID 21543888, 23354102, 21276270, 23236986, 24645853, 23845825
- ROS1 (ROS proto-oncogene 1, receptor tyrosine kinase): PMID 21893253, 22155470, 22792250, 24334100, 23770300, 23831950
- RTE1 (repressor of telomerase expression 1): PMID 23043080, 22451723, 20524120, 22566492, 24635651, 21815975
- RUNX2 (RUNX family transcription factor 2): PMID 21127777, 21336938, 20667411, 21352833, 24039045
- SGSM3 (small G protein signaling modulator 3): PMID 22983713, 22883207, 23702246, 24275941, 23560104
- SHCBP1 (SHC binding and spindle associated 1): PMID 20030401, 22292528, 23558008, 22442415, 20355099, 24023778
- SLC25A16 (solute carrier family 25 member 16): PMID 24788878, 22041056, 22416029, 21539789, 21795010, 21806156
- SLC25A20 (solute carrier family 25 member 20): PMID 21452595, 23528953, 20504319, 22532008, 21847031, 22691468
- SLC7A1 (solute carrier family 7 member 1): PMID 23109234, 20198580, 22492090, 22459326, 20564467, 21268708
- SNRPB (small nuclear ribonucleoprotein polypeptides B and B1): PMID 23138064, 20471251, 22214090, 22377997, 20107275, 23504929
- SOD1 (superoxide dismutase 1): PMID 21384494, 20689184, 20025943, 20304815, 23391283, 22323648
- SPRR2A (small proline rich protein 2A): PMID 21663584, 23140702, 23425209, 20107275, 21501190, 20631432
- STAR (steroidogenic acute regulatory protein): PMID 21966459, 22130861, 20135196, 21749507, 21603850, 22563431
- STAT3 (signal transducer and activator of transcription 3): PMID 24095958, 24095958, 21625597, 21625597, 21625597, 22341213
- STK38 (serine/threonine kinase 38): PMID 22345509, 23119138, 24059455, 22843236, 24913051
- TBX1 (T-box transcription factor 1): PMID 22693627, 21959303, 24411064, 24929517, 19832945, 23818890
- TKTL1 (transketolase like 1): PMID 23814243, 20809745, 21464910, 24145068, 24959358
- TNF (tumor necrosis factor): PMID 24562818, 23495715, 24700421, 25009767, 23338540, 19569215
- TNFRSF10B (TNF receptor superfamily member 10b): PMID 21571667, 20110325, 19783843, 21338369, 20444215, 21105922
- TNFSF11 (TNF superfamily member 11): PMID 22404332, 21050480, 23225668, 19781765, 24039045
- TP53 (tumor protein p53): PMID 19954840, 21130866, 22269821, 22269821, 22431579
- TRAPPC9 (trafficking protein particle complex subunit 9): PMID 20650751, 22068050, 21494721, 24665857, 21976195, 20093664
- TUBE1 (tubulin epsilon 1): PMID 21973123, 20451287, 22155123, 21369694, 20933304, 21080725
- TWNK (twinkle mtDNA helicase): PMID 21315910, 21574638, 21591790, 23314492, 20619847
- TXN (thioredoxin): PMID 22447340, 21276270, 20738140, 24936438, 21562331, 21234598
- UBE2K (ubiquitin conjugating enzyme E2 K): PMID 21051934, 20363641, 22339729, 22095047, 23792371
- USO1 (USO1 vesicle transport factor): PMID 24343297, 21326142, 24699982, 25023380, 22668512
- VEGFA (vascular endothelial growth factor A): PMID 20014297, 21467643, 20186670, 21763368, 22096367, 20628970
- YWHAG (tyrosine 3-monooxygenase/tryptophan 5-monooxygenase activation protein gamma): PMID 22009053, 20363641, 23512855, 24065059, 21438403
